Organism: Homo sapiens
Source: Probes & Drugs

Targets (11):
- ALDH1A1 (aldehyde dehydrogenase 1 family member A1): biochemical pActivity 4.4
- CASP1 (caspase 1): biochemical pActivity 4.5
- CYP3A4 (cytochrome P450 family 3 subfamily A member 4): biochemical pActivity 4.5
- FTL (ferritin light chain): biochemical pActivity 4.45
- KMT2A (lysine methyltransferase 2A): biochemical pActivity 5.15
- LMNA (lamin A/C): biochemical pActivity 8.05
- MAPK1 (mitogen-activated protein kinase 1): biochemical pActivity 4.5
- MEN1 (menin 1): biochemical pActivity 5.15
- RORC (RAR related orphan receptor C): biochemical pActivity 4.45
- SLCO1B1 (solute carrier organic anion transporter family member 1B1): cellular pActivity 5.59
- SLCO1B3 (solute carrier organic anion transporter family member 1B3): cellular pActivity 5.48

Compound: NONOXYNOL-9
